Organism: Xenopus tropicalis
Source: Gene Ontology annotations
Aspect: biological process
Evidence codes: IBA biological aspect of ancestor; IEA electronic annotation; ISS sequence or structural similarity

Genes annotated directly (7):
- ctsa (cathepsin A): acts upstream of or within, IEA
- ddi2 (DNA damage inducible 1 homolog 2): acts upstream of or within, ISS; IEA
- LOC100487584 (uncharacterized LOC100487584): acts upstream of or within, IEA
- tardbp (TAR DNA binding protein): acts upstream of or within, ISS
- usp19 (ubiquitin specific peptidase 19): acts upstream of or within, IEA | involved in, IBA
- usp7 (ubiquitin specific peptidase 7 (herpes virus-associated)): acts upstream of or within, IEA | involved in, IBA
- vps35 (VPS35 retromer complex component): acts upstream of or within, IEA

Genes annotated directly: involved in, IBA (20):
usp12, usp40, usp42, usp12b, usp28, usp18, usp38, LOC116410989, usp25, usp48, usp35, usp37, usp47, phf21a, usp34, usp24, usp1, usp9x, usp36, LOC101735032

Further genes annotated to more specific terms (21):
bag1, bag2, bag5, cblb, cdc37, dnlz, dvl2, elp3, hsp90aa1, hsp90ab1, hypk, kdm8, LOC116412398, mul1, otud3, pin1, pyurf, syvn1, tesc, utp25, wfs1

GO term: regulation of protein stability
Any process that affects the structure and integrity of a protein, altering the likelihood of its degradation or aggregation.
Identifier: GO:0031647
Parent terms: is a regulation of biological quality
Child terms with annotated genes: protein destabilization (2); protein stabilization (19)
